GO term: positive regulation of mitotic sister chromatid separation
Species: Candidozyma auris
Database: Gene Ontology annotations
Description: Any process that activates or increases the frequency, rate or extent of mitotic sister chromatid separation.
Identifier: GO:1901970
Synonyms: activation of mitotic sister chromatid resolution; activation of sister chromatid separation during mitosis; positive regulation of mitotic sister chromatid resolution; positive regulation of sister chromatid separation during mitosis; up regulation of mitotic sister chromatid resolution; up regulation of mitotic sister chromatid separation
Parent terms: is a regulation of mitotic sister chromatid separation; is a positive regulation of chromosome separation
Regulates: positively regulates mitotic sister chromatid separation
Child terms with annotated genes: positive regulation of mitotic metaphase/anaphase transition (8); positive regulation of mitotic sister chromatid arm separation (1)
Aspect: biological process
Evidence codes: IEA electronic annotation

Genes annotated directly (2):
- B9J08_003207: acts upstream of or within, IEA
- B9J08_003626: acts upstream of or within, IEA

Further genes annotated to more specific terms (8):
GLC7, B9J08_001348, B9J08_002749, B9J08_003611, B9J08_003424, B9J08_000074, B9J08_004970, B9J08_002497
